GO term: protein methylesterase activity
Species: Candida parapsilosis CDC317
Database: Gene Ontology annotations
Description: Catalysis of the reaction: protein amino acid methyl ester + H2O = protein amino acid + methanol.
Identifier: GO:0051723
Synonyms: protein carboxylic ester hydrolase activity
Parent terms: is a carboxylic ester hydrolase activity; is a catalytic activity, acting on a protein
Aspect: molecular function
Evidence codes: IEA electronic annotation

Genes annotated directly (1):
- PPE1 (carboxylesterase-mitochondrial 37S ribosomal protein YmS2): enables, IEA
